Organism: Homo sapiens
Source: singleCellBase
Tissue: Eye

Markers, PMID 32439707 (3):
- NKG7 (natural killer cell granule protein 7)
- KLRB1 (killer cell lectin like receptor B1)
- CD3D (CD3 delta subunit of T-cell receptor complex)

Cell type: Natural killer T (NKT) cells, Eye
Papers: Molecular taxonomy of Human ocular outflow tissues defined by single-cell transcriptomics
